Set: MP_DECREASED_GONADAL_FAT_PAD_WEIGHT
Species: Mus musculus
Database: MSigDB 2026.2.Mm, Mammalian Phenotype Ontology
Description: less than average weight of the encapsulated adipose tissue associated with the ovaries or testes
Exact source: MP:0009283

Members (41):
- Adipor2 (adiponectin receptor 2)
- Alkal2 (ALK and LTK ligand 2)
- Angptl3 (angiopoietin-like 3)
- Arrdc3 (arrestin domain containing 3)
- Asah1 (N-acylsphingosine amidohydrolase 1)
- Asap1 (ArfGAP with SH3 domain, ankyrin repeat and PH domain1)
- Bag3 (BCL2-associated athanogene 3)
- Bscl2 (BSCL2 lipid droplet biogenesis associated, seipin)
- C1qtnf1 (C1q and tumor necrosis factor related protein 1)
- Cebpb (CCAAT/enhancer binding protein beta)
- Chrm3 (cholinergic receptor, muscarinic 3, cardiac)
- Cidec (cell death-inducing DFFA-like effector c)
- Cyth3 (cytohesin 3)
- Eif4ebp1 (eukaryotic translation initiation factor 4E binding protein 1)
- Fto (FTO alpha-ketoglutarate dependent dioxygenase)
- G0s2 (G0/G1 switch gene 2)
- Gcgr (glucagon receptor)
- Gfra2 (glial cell line derived neurotrophic factor family receptor alpha 2)
- Gpam (glycerol-3-phosphate acyltransferase, mitochondrial)
- Lepr (leptin receptor)
- Mapk8 (mitogen-activated protein kinase 8)
- Mbd5 (methyl-CpG binding domain protein 5)
- Ncor1 (nuclear receptor co-repressor 1)
- Pde3b (phosphodiesterase 3B, cGMP-inhibited)
- Pgf (placental growth factor)
- Phf2 (PHD finger protein 2)
- Plvap (plasmalemma vesicle associated protein)
- Pnrc2 (proline-rich nuclear receptor coactivator 2)
- Pparg (peroxisome proliferator activated receptor gamma)
- Ppargc1b (peroxisome proliferative activated receptor, gamma, coactivator 1 beta)
- Prcp (prolylcarboxypeptidase (angiotensinase C))
- Rbl1 (RB transcriptional corepressor like 1)
- Rbm38 (RNA binding motif protein 38)
- Rmi1 (RecQ mediated genome instability 1)
- Rxfp4 (relaxin family peptide receptor 4)
- Samd4 (sterile alpha motif domain containing 4)
- Sh3pxd2b (SH3 and PX domains 2B)
- Sik3 (SIK family kinase 3)
- Slc2a4 (solute carrier family 2 (facilitated glucose transporter), member 4)
- Sprtn (SprT-like N-terminal domain)
- Tlr2 (toll-like receptor 2)
